Transcription factor: PBX1 (PBX homeobox 1)
Species: Homo sapiens
Database: UniBind robust binding sites
Method: ChIP-seq peaks with a well-placed motif match, within 1000 bases of a transcription start site; from most of the collection's experiments

Genes with a site, most supported first (771):
KCNAB2, NPHP4, ENO1, ENO1-AS1, ENSG00000289914, KIF1B, MTHFR, CLCN6, USP48, HNRNPR, STPG1, NIPAL3, RHCE, MACO1, SRSF4, PEF1, ENSG00000235790, AC114488.3, S100PBP, YARS1, CTPS1, YBX1, ENSG00000285728, EIF2B3, TESK2,
ENSG00000288208, MRPL37, CYB5R5, CTTNBP2NL, LIX1L, ENSA, LOC112268239, TDRKH, TDRKH-AS1, S100A16, GATAD2B, LOC101928059, SLC39A1, CREB3L4, TSACC, CCT3, F11R, TOMM40L, MPZL1, TOR3A, IVNS1ABP, ZNF281, SLC41A1, ENSG00000286619, PPP2R5A,
LINC02608, TGFB2, ENSG00000232480, LYPLAL1, LYPLAL1-DT, ZNF678, GUK1, IBA57, ZNF695, ZNF670-ZNF695, ZNF670, ZNF669, ENSG00000286747, GDI2, AL596094.1, FBH1, ANKRD16, GPR158, LINC02652, DEPP1, AC012560.1, TBC1D12, MMS19, UBTD1, PI4K2A,
GOT1, GOT1-DT, SLC25A28, ENSG00000260475, SFXN3, PDZD7, GBF1, ACTR1A, ENSG00000166272, CNNM2, LOC107984265, PPFIBP2, ZNF143, ZNF143-AS1, GALNT18, BTBD10, CYP2R1, ZDHHC13, FANCF, OSBP, ENSG00000255139, INCENP, AP002793.1, CHRM1, COX8A,
ENSG00000256100, STIP1, ENSG00000289486, MEN1, RBM4, RPS6KB2, DHCR7, DHCR7-DT, ANAPC15, PCF11, SLC35F2, RAB39A, IL10RA, HINFP, TMEM218, ENSG00000289631, STT3A, ENSG00000149557, IGSF9B, ITFG2, ITFG2-AS1, ENSG00000258325, VAMP1, WBP11, C12orf60,
C2CD5, PPFIBP1, CCDC91, AC022364.1, DDX11, DDX11-AS1, RND1, FMNL3, TMBIM6, BCDIN3D, SPRYD3, SP1, ATF7, ATF7-NPFF, CBX5, HNRNPA1, ENSG00000289154, COPZ1, ENSG00000289854, CD63, CD63-AS1, NEMP1, OS9, GLIPR1L2, EEA1,
GAS2L3, FICD, LINC01498, TRAFD1, KSR2, CIT, SPPL3, ENSG00000286493, MPHOSPH9, MTRFR, KMT5A, MPHOSPH8, ZMYM2, RNF6, AL138966.2, ENSG00000226519, SMIM2-AS1, ATP7B, ALG11, KLF5, MBNL2, NAXD, NAXD-AS1, CHD8, DAD1,
LRP10, ENSG00000280129, PABPN1, NGDN, DCAF11, NRL, EMC9, RABGGTA, AL096870.6, AL096870.8, EGLN3, MBIP, AL132857.1, PAX9, PNN, PNN-AS1, FKBP3, LINC02303, RTRAF, TXNDC16, GPR137C, DLGAP5, SIX1, PPP2R5E, ENSG00000261242,
ESR2, AL161756.1, ZBTB25, ZBTB1, EIF2B2, ACYP1, TTLL5, ERG28, LINC00642, LINC02317, RPS6KA5, OTUB2, GLRX5, SNHG10, AL118558.3, ENSG00000289482, EIF5, ENSG00000291313, FMN1, LOC105370759, IVD, OIP5-AS1, TP53BP1, SLC28A2-AS1, AC051619.11,
TMOD2, LYSMD2, AC026770.1, GLCE, ULK3, WHAMM, ZNF774, PRC1, ENSG00000272888, ENSG00000288872, CHD2, JPT2, MAPK8IP3, NUBP2, SPSB3, TRAF7, SNORD60, SNHG19, ENSG00000281010, AC009065.7, E4F1, LINC00921, ENSG00000290183, HAPSTR1, NUBP1,
ENSG00000289073, COQ7, COQ7-DT, CDR2, CDR2-DT, TBC1D10B, SEPHS2, BCL7C, AC135048.2, VPS35, ORC6, AKTIP, PDP2, MATCAP1, PSKH1, ENSG00000261884, CYB5B, ENSG00000291265, RFWD3, TMPOP2, MON1B, USP10, KIAA0513, ENSG00000289551, ZCCHC14,
ZCCHC14-DT, CDH15, ANKRD11, ENSG00000197912, URAHP, PRDM7, WDR81, MIR22HG, SPAG7, AC004771.4, EIF4A1, ENSG00000264772, DRC3, TOM1L2, GID4, ATPAF2, ALKBH5, MIEF2, MAP2K3, LINC03146, NUFIP2, TOP2A, JUP, RAB5C, ENSG00000267261,
ENSG00000267658, BRCA1, NBR1, ENSG00000267002, HEXIM2, ENSG00000224505, ENSG00000262879, SP2, ENSG00000264920, NFE2L1, NFE2L1-DT, FAM117A, KAT7, PRR11, SKA2, MAP3K3, SLC25A19, GRB2, ENSG00000265342, CASKIN2, TSEN54, ACOX1, TEN1, TEN1-CDK3, LOC105274304,
CBX8, BAHCC1, TGIF1, ANKRD62, LOC100533852, KATNAL2, CYB5A, FAM174C, TCF3, SLC39A3, ENSG00000267001, DAPK3, CREB3L3, YJU2, ENSG00000280247, CHAF1A, KDM4B, RFX2, MLLT1, KHSRP, TRIP10, GPR108, MIR6791, XAB2, PET100,
ENSG00000268400, RAB11B, MIR4999, RAB11B-AS1, SPC24, PRKCSH, ODAD3, ZNF823, ZNF440, ZNF700, ENSG00000267179, ZNF433, ZNF433-AS1, ZNF136, ZNF44, ZNF563, ZNF442, ZNF799, ENSG00000268744, ZNF443, ENSG00000268870, ZNF709, ENSG00000269755, ENSG00000196826, ENSG00000230310,
ZNF564, ZSWIM4, DCAF15, RFX1, AC022098.4, PRKACA, ASF1B, ADGRL1-AS1, TECR, DNAJB1, MIR639, RAB8A, SLC25A42, TMEM161A, ZNF101, ZNF14, ZNF253, ZNF682, ZNF737, ZNF66, ZNF430, ZNF431, ZNF738, ZNF493, ZNF429,
ZNF100, ZNF724, ZNF91, ZNF726, ZNF254, ZNF875, PSMD8, PAF1, MED29, BLVRB, SPTBN4, COQ8B, ENSG00000213904, ERCC2, ERCC1, OPA3, CCDC61, TMEM160, GYS1, RUVBL2, PIH1D1, RPS11, PRMT1, MYH14, C19orf48P,
LENG1, LENG9, EPS8L1, KMT5C, AC020922.4, ISOC2, ZNF776, ZNF418, ZNF837, MZF1, RPL23AP79, LRATD1, LAPTM4A, ENSG00000223734, RHOB, ENSG00000290108, YPEL5, HNRNPLL, PPM1B, ENSG00000273106, ENSG00000285542, SIX2, FAM161A, ENSG00000289247, EHBP1,
UGP2, ENSG00000289943, ACTR2, ENSG00000273763, PAIP2B, SFXN5, PRADC1, CCT7, WBP1, RNU2-63P, LOC105374852, EIF2AK3, EIF2AK3-DT, ZC3H6, CERS6, PMS1, ORMDL1, PLCL1, AAMP, PNKD, ANKZF1, ATG9A, FARSB, PTMA, ENSG00000289018,
COPS7B, PDE6D, HDAC4, HDAC4-AS1, PPP1R7, PASK, SEL1L2, MACROD2, BCL2L1, RBM39, ENSG00000289872, MROH8, RPN2, PLCG1, PLCG1-AS1, ACOT8, ZSWIM3, ZSWIM1, ELMO2, MC3R, ATP5F1E, ENSG00000289837, ENSG00000130703, ADRM1, RNA5SP488,
HEMK2, USP16, AF129075.2, ITSN1, CRYZL1, DYRK1A, AP001437.1, AP001437.2, ENSG00000227702, RSPH1, RSPH1-DT, UFD1-AS1, C22orf39, TOM1, AL008635.1, IFT27, PDXP-DT, PDXP, ANKRD54, MIR658, GTPBP1, SUN2, DNAL4, TNRC6B, ENSG00000261202,
MRTFA, SMDT1, SETD5, THUMPD3-AS1, RPUSD3, HACL1, BTD, TOP2B, MIR4442, SLC4A7, TGFBR2, UBP1, MLH1, EPM2AIP1, OXSR1, VIPR1, CDC25A, IP6K1, SEMA3B, CGGBP1, ZNF654, LOC128031834, TMEM45A, NXPE3, SEC22A,
NCK1, NCK1-DT, HLTF, HLTF-AS1, GFM1, TNIK, LOC102724479, EPHB3, ETV5, EIF4A2, SNORD2, AC112907.3, LINC01972, LINC01968, ZNF718, ZNF732, ZNF141, ENSG00000248564, ENSG00000251535, AC079140.6, ZNF721, ABCA11P, HTT, HTT-AS, WFS1,
GRPEL1, NKX3-2, LCORL, DCUN1D4, AC104066.4, CNOT6L, ENSG00000289379, CFAP299, MAPK10, PTPN13, PPM1K, PPM1K-DT, PITX2, BBS12, ENSG00000224786, SPRY1, NR3C2, GUCY1B1, RAPGEF2, FSTL5, FBXO8, CEP44, GLRA3, C5orf22, DROSHA,
MTMR12, HMGCS1, IL6ST, IL6ST-DT, SSBP2, ARRDC3-AS1, RGMB, RGMB-AS1, MARCHF3, SNORD63B, EIF4EBP3, TAF7, ENSG00000288095, RBM27, RBM27-POU4F3, PCYOX1L, ENSG00000253618, SLC26A2, DCTN4, G3BP1, ATOX1, LOC100652758, HAVCR2, MED7, CCNG1,
ENSG00000254186, CREBRF, SNCB, EIF4E1B, HNRNPAB, ENSG00000289390, MAML1, RNF144B, MDC1, TUBB, ENSG00000229836, HSPA1B, ENSG00000289829, AGPAT1, RNF5, FKBP5, HSP90AB1, ENPP5, HMGN3, HMGN3-AS1, EPHA7, ENSG00000289081, ENSG00000287044, AMD1, RSPH4A,
STX7, MRPL18, TCP1, GLCCI1, PHF14, ETV1, MACC1, GIRGL, SP4, ENSG00000290069, HYCC1, ENSG00000290106, HIBADH, ZNRF2, STARD3NL, GLI3, OGDH, PPIA, ZNF680, ZNF138, ERV3-1, SBDS, TYW1, TYW1B, CLDN4,
RSBN1L, APTR, LMTK2, MCM7, AP4M1, LAMTOR4, ENSG00000288976, AGFG2, HBP1, PNPLA8, BPGM, CREB3L2, LUC7L2, AC083880.1, ATP6V0E2, ATP6V0E2-AS1, ZNF775, ABCB8, AGAP3, CHPF2, ENTPD4, ENSG00000253390, KCTD9, CDCA2, BNIP3L,
SDAD1P1, LETM2, ASPH, MIR4470, TRIQK, SDC2, RNF19A, YWHAZ, SLEAR, MED30, RNF139, RNF139-DT, MAFA, SHARPIN, MAF1, SMARCA2, DNAJB5, DNAJB5-DT, VCP, ABHD17B, C9orf85, TLE1, TLE1-DT, HNRNPK, RMI1,
ZNF367, RNF20, PGAP4, INIP, RGS3, MEGF9, SCAI, HSPA5, HSPA5-DT, PBX3, ENSG00000229582, SH2D3C, IER5L, C9orf78, USP20, ENSG00000289000, TUBB4B, GTPBP6, PNPLA4, ANOS1, ATP6AP2, ENSG00000288759, ELK1, UXT, UXT-AS1,
ZNF630, AC244636.3, SUV39H1, OTUD5, RNU6-722P, ENSG00000288908, WDR45, AMER1, AL356317.2, NONO, NAP1L2, PSMD10, ATG4A, INTS6L, INTS6L-AS1, RBMX, ZIC3, IDH3G, SSR4, MECP2, VBP1
